# negative regulation of vascular endothelial growth factor signaling pathway

Organism: Gallus gallus
Source: Gene Ontology annotations
Aspect: biological process
Evidence codes: IEA electronic annotation

Any process that stops, prevents or reduces the frequency, rate or extent of vascular endothelial growth factor signaling pathway.

Genes annotated directly: involved in, IEA (4):
- DAB2IP (DAB2 interacting protein)
- NR2F2 (nuclear receptor subfamily 2 group F member 2)
- SEMA6A (semaphorin 6A)
- SPRY2 (sprouty RTK signaling antagonist 2)

Identifier: GO:1900747
Synonyms: down regulation of vascular endothelial growth factor signaling pathway; down regulation of vascular endothelial growth factor signalling pathway; down regulation of VEGF signaling; down regulation of VEGF-activated signaling pathway; down-regulation of vascular endothelial growth factor signaling pathway; down-regulation of vascular endothelial growth factor signalling pathway
Parent terms: is a negative regulation of signal transduction; is a regulation of vascular endothelial growth factor signaling pathway; is a negative regulation of cellular response to vascular endothelial growth factor stimulus
Regulates: negatively regulates vascular endothelial growth factor signaling pathway
